Gene set: positive regulation of synapse assembly (GO:0051965)
Species: Caenorhabditis elegans
Database: WormEnrichr library GO Biological Process 2018
Set type: genes annotated to a Gene Ontology biological process

Genes (14):
- aex-5 (Endoprotease aex-5)
- bli-4 (Endoprotease bli-4)
- casy-1 (Calsyntenin C-terminal domain-containing protein;Secreted calsyntenin-1)
- cdk-5 (Cyclin-dependent-like kinase 5)
- daf-16 (Forkhead box protein O)
- daf-2 (Insulin-like receptor subunit beta;Protein kinase domain-containing protein;receptor protein-tyrosine kinase)
- egl-21 (Carboxypeptidase E)
- egl-3 (Neuroendocrine convertase 2)
- fsn-1 (F-box/SPRY domain-containing protein 1)
- kpc-1 (Furin-like protease kpc-1)
- ppm-2 (putative protein phosphatase 2C T23F11.1)
- rpm-1 (E3 ubiquitin-protein ligase rpm-1)
- syd-2 (Liprin-alpha)
- unc-104 (Kinesin-like protein unc-104)
